Organism: Homo sapiens
Source: Harmonizome dataset HMDB Metabolites of Enzymes
Set type: metabolite
Association: protein-metabolite associations by manual literature curation
Measurement: association by literature curation

Genes (42):
ATP11C, ATP8A2, ABHD4, PEBP1, ATP8B2, ATP11A, PLA2G3, PLA2G12B, PLSCR3, ATP10D, CEPT1, PLA2G4A, PLA2G1B, PLTP, PLSCR1, ATP9A, PLA2G10, PLA2G2F, PISD, ATP10A, ATP8A1, PLA2G6, PEBP4, ATP11B, PLD4,
PLD2, SELENOI, PLSCR5, ATP10B, ATP8B1, PLA2G2D, PLA2G5, PLD1, PLSCR2, ATP8B4, NAPEPLD, PLSCR4, PEMT, PLA2G2E, ATP8B3, PLA2G4B, PLD3

Set: PE(24:0/20:0)
Link: http://www.hmdb.ca/metabolites/HMDB09724
